Disease: lung oat cell carcinoma
Species: Rattus norvegicus
Database: Rat Genome Database disease ontology annotations
Identifier: DOID:5411
Synonyms: poorly differentiated endocrine neoplasm
Parent terms: is a lung small cell carcinoma
Evidence codes: ISO sequence orthology

Genes annotated directly (1):
- Rb1 (RB transcriptional corepressor 1): ISO from ClinVar PMID:10486322
